# PMC2483283__F2

Organism: Homo sapiens
Source: Harmonizome dataset PFOCR Pathway Figure Associations 2023
Set type: pathway

Coexpression of genes within three core metabolic pathways (Pathway Figure Optical Character Recognition, )

Genes (7):
- ACP1 (acid phosphatase 1)
- ACP4 (acid phosphatase 4)
- ACP5 (acid phosphatase 5, tartrate resistant)
- AGL (amylo-alpha-1,6-glucosidase and 4-alpha-glucanotransferase)
- AR (androgen receptor)
- BCAT1 (branched chain amino acid transaminase 1)
- IVD (isovaleryl-CoA dehydrogenase)

Study: PMC2483283
Link: https://pfocr.wikipathways.org/figures/PMC2483283__F2.html
